# mRNA splice site selection (GO:0006376)

Organism: Danio rerio
Source: FishEnrichr library GO Biological Process 2018
Set type: genes annotated to a Gene Ontology biological process

Genes (20):
celf1, celf2, celf3a, celf3b, celf4, celf5a, celf5b, isy1, khdc4, luc7l, luc7l3, prpf39, sfswap, si:ch211-114c17, si:dkey-205h23, snrpc, srsf10a, srsf10b, srsf6b, zgc:158803
